microRNA set: embryonic skeletal joint development (GO:0072498)
Species: Mus musculus
Database: miEAA, GO Annotations indirect mature

microRNAs (7):
mmu-miR-17-5p mmu-miR-155-5p mmu-miR-3076-3p mmu-miR-324-5p mmu-miR-15a-5p mmu-miR-20a-5p mmu-miR-3470b
